# increased bone mineralization

Organism: Mus musculus
Source: Mouse Genome Informatics, Mammalian Phenotype annotations of single-gene genotypes

increase in the rate at which minerals are deposited into bone

Genes whose perturbation gives this phenotype (9):
- Acp5 (acid phosphatase 5, tartrate resistant): Acp5<tm1Ahdm>/Acp5<+> PMID:8898228
- Cd68 (CD68 antigen): Cd68<tm1Xfen>/Cd68<tm1Xfen> PMID:21991369; Cd68<tm1Xfen>/Cd68<+> PMID:21991369
- Cebpb (CCAAT/enhancer binding protein beta): Cebpb<tm1.1Acle>/Cebpb<tm1.1Acle> PMID:19440205
- Gfra4 (glial cell line derived neurotrophic factor family receptor alpha 4): Gfra4<tm1Msa>/Gfra4<tm1Msa> PMID:16497798
- Il6st (interleukin 6 signal transducer): Il6st<tm1Thir>/Il6st<tm1Thir> PMID:16679075
- Mepe (matrix extracellular phosphoglycoprotein with ASARM motif (bone)): Mepe<tm1Tbrw>/Mepe<tm1Tbrw> PMID:12421822
- Notch2 (notch 2): Notch2<tm1.1Ecan>/Notch2<+> PMID:26627824
- Slc29a1 (solute carrier family 29 (nucleoside transporters), member 1): Slc29a1<tm1Msg>/Slc29a1<tm1Msg> PMID:27237608
- Tnfsf11 (tumor necrosis factor (ligand) superfamily, member 11): Tnfsf11<tm1Ywc>/Tnfsf11<tm1Ywc> PMID:22836362

Identifier: MP:0020080
Parent terms: is a abnormal bone mineralization
